Prelingual Sensorineural Hearing Impairment
Homo sapiens, Harmonizome dataset DisGeNET Gene-Disease Associations

A form of sensorineural deafness with either congenital onset or infantile onset, i.e., before the acquisition of speech. (Human Phenotype Ontology, HP_0000399)

Link: https://www.disgenet.org/browser/0/1/0/C4021806
Set type: disease
Association: gene-disease associations curated from genetic association studies
Measurement: genetic association by data aggregation from genome-wide association and other genetic association studies

Genes (17):
ADCY1, ATP2B2, CDH23, COCH, GIPC3, GJB2, HGF, IARS2, IGF1, ILDR1, MARVELD2, MITF, OTOF, PTPRQ, RIPOR2, TIMM8A, USH2A
